tRNA (guanine(26)-N2)-dimethyltransferase activity
Mus musculus, Gene Ontology annotations

Catalysis of the reaction:guanosine(26) in tRNA + 2 S-adenosyl-L-methionine = 2 H+ + N(2)-dimethylguanosine(26) in tRNA + 2 S-adenosyl-L-homocysteine.

Identifier: GO:0160104
Synonyms: tRNA (guanine(26)-N(2))-dimethyltransferase activity; tRNA (guanosine(26)-N(2))-dimethyltransferase activity; tRNA (m(2)2G26)dimethyltransferase
Parent terms: is a N-methyltransferase activity; is a tRNA (guanine) methyltransferase activity
Aspect: molecular function
Evidence codes: IBA biological aspect of ancestor; IEA electronic annotation; ISO sequence orthology; ISS sequence or structural similarity

Genes annotated directly (1):
- Trmt1 (tRNA methyltransferase 1): enables, IEA; ISS; IBA; ISO
